Organism: Xenopus tropicalis
Source: Gene Ontology annotations
Aspect: molecular function
Evidence codes: IBA biological aspect of ancestor; IEA electronic annotation; ISS sequence or structural similarity

Genes annotated directly (2):
- slc17a7 (solute carrier family 17 (vesicular glutamate transporter), member 7): enables, ISS
- slc9d1 (solute carrier family 9 member D1): enables, IEA

Genes annotated directly: enables, IBA (10):
- slc9a5 (solute carrier family 9 member A5)
- slc9a3 (solute carrier family 9 member A3)
- slc9a2l (solute carrier family 9 member A2 like)
- slc9a6
- slc9a4 (solute carrier family 9 member A4)
- slc9a8 (solute carrier family 9 member 8)
- slc9a9
- slc9a1 (solute carrier family 9 member 1)
- slc9a7 (solute carrier family 9 member A7)
- slc9a2 (solute carrier family 9 member A2)

GO term: potassium:proton antiporter activity
Enables the transfer of a solute or solutes from one side of a membrane to the other according to the reaction: K+(in) + H+(out) = K+(out) + H+(in).
Identifier: GO:0015386
Synonyms: potassium:hydrogen antiporter activity
Parent terms: is a solute:potassium antiporter activity; is a metal cation:proton antiporter activity
